Phenotype: increased pancreatic delta cell number
Species: Mus musculus
Database: Mouse Genome Informatics, Mammalian Phenotype annotations of single-gene genotypes
Description: increased number of the cells found in the pancreas that secrete somatostatin
Identifier: MP:0009180
Synonyms: increased D cell number; increased pancreatic D cell number; increased somatostatin-secreting cell number
Parent terms: is a abnormal pancreatic delta cell number

Genes whose perturbation gives this phenotype (5):
- Aldh1b1 (aldehyde dehydrogenase 1 family, member B1): Aldh1b1<tm1.1(KOMP)Vlcg>/Aldh1b1<tm1.1(KOMP)Vlcg> PMID:26518685
- Arx (aristaless related homeobox): Arx<tm1Pgr>/Y PMID:14561778
- Betalinc1: Betalinc1<tm1Suss>/Betalinc1<tm1Suss> PMID:26944677
- Pcsk2 (proprotein convertase subtilisin/kexin type 2): Pcsk2<tm1Dfs>/Pcsk2<tm1Dfs> PMID:9192619
- Sec61a1 (SEC61 translocon subunit alpha 1): Sec61a1<m1Gek>/Sec61a1<m1Gek> PMID:19934005
